Organism: Homo sapiens
Source: Gene Ontology annotations
Aspect: biological process
Evidence codes: IEA electronic annotation; ISS sequence or structural similarity; TAS traceable author statement

Genes annotated directly (4):
- ACP3 (acid phosphatase 3): involved in, ISS; IEA
- THTPA: involved in, TAS PMID:11827967; IEA
- TKTL1 (transketolase like 1): involved in, TAS PMID:8838793
- TPK1 (thiamin pyrophosphokinase 1): involved in, IEA

GO term: thiamine metabolic process
The chemical reactions and pathways involving thiamine (vitamin B1), a water soluble vitamin present in fresh vegetables and meats, especially liver.
Identifier: GO:0006772
Synonyms: thiamin metabolic process; thiamin metabolism; thiamine metabolism; vitamin B1 metabolic process; vitamin B1 metabolism
Parent terms: is a primary alcohol metabolic process; is a thiamine-containing compound metabolic process
Child terms with annotated genes: thiamine biosynthetic process (1)
